Transcription factor: bi (bifid)
Species: Drosophila melanogaster
Database: TransmiR v3, literature

Activated microRNAs (1):
- dme-bantam: PMID 23821035
